I band
Mus musculus, Gene Ontology annotations

A region of a sarcomere that appears as a light band on each side of the Z disc, comprising a region of the sarcomere where thin (actin) filaments are not overlapped by thick (myosin) filaments; contains actin, troponin, and tropomyosin; each sarcomere includes half of an I band at each end.

Identifier: GO:0031674
Synonyms: I disc; isotropic disc; J disc
Parent terms: is a cellular anatomical structure; part of sarcomere
Child terms with annotated genes: Z disc (148)
Aspect: cellular component
Evidence codes: IBA biological aspect of ancestor; IDA direct assay; IEA electronic annotation; ISO sequence orthology; ISS sequence or structural similarity

Genes annotated directly (24):
- Actc1 (actin, alpha, cardiac muscle 1): located in, IDA (part of cardiac muscle cell; part of left ventricle cardiac muscle) PMID:16481394
- Aldoa (aldolase A, fructose-bisphosphate): located in, IEA
- Ankrd1 (ankyrin repeat domain 1): located in, IDA PMID:11309420; IDA (part of triceps surae muscle) PMID:14741210; ISO; IEA
- Ankrd2 (ankyrin repeat domain 2): colocalizes with, IDA PMID:17926058 | located in, IDA (part of triceps surae muscle) PMID:14741210; IEA
- Ankrd23 (ankyrin repeat domain 23): located in, IDA (part of triceps surae muscle) PMID:14741210; IEA
- Atp2a1 (ATPase, Ca++ transporting, cardiac muscle, fast twitch 1): located in, ISS; ISO
- Bin1 (bridging integrator 1): located in, ISS; ISO
- Casq1 (calsequestrin 1): located in, ISO; IEA
- Cryab (crystallin, alpha B): located in, ISO; IEA
- Fermt2 (fermitin family member 2): located in, IEA
- Kat2b (K(lysine) acetyltransferase 2B): located in, IDA (part of cardiac muscle cell; part of heart) PMID:18250163
- Klhl40 (kelch-like 40): is active in, IBA | located in, IDA (part of skeletal muscle fiber) PMID:24960163; IEA
- Mtm1 (X-linked myotubular myopathy gene 1): located in, IDA (part of cell of skeletal muscle; part of skeletal muscle tissue) PMID:18434328
- Myl3 (myosin, light polypeptide 3): is active in, IBA | located in, IEA; ISO
- Mypn (myopalladin): located in, IDA PMID:11309420; ISO; IEA
- Myzap (myocardial zonula adherens protein): is active in, IBA | located in, IDA PMID:20093627; IEA
- Polr2m (polymerase (RNA) II (DNA directed) polypeptide M): is active in, IBA
- Rem1 (rad and gem related GTP binding protein 1): located in, IDA PMID:26078055
- Ryr1 (ryanodine receptor 1, skeletal muscle): located in, IEA; ISO
- Smtnl1 (smoothelin-like 1): located in, IDA (part of striated muscle tissue) PMID:18310078; IEA
- Tcap (titin-cap): located in, IDA PMID:9817758
- Tjp1 (tight junction protein 1): located in, IEA
- Ttn (titin): located in, IDA (part of cardiac muscle cell; part of left ventricle cardiac muscle) PMID:16481394; IDA (part of heart) PMID:16702235; ISO
- Tuft1 (tuftelin 1): is active in, IBA

Genes annotated directly: located in, ISO (4):
Cacna1s, Cfl2, Hspb1, S100a1

Further genes annotated to more specific terms (136):
- 3425401B19Rik (RIKEN cDNA 3425401B19 gene)
- Actn1 (actinin, alpha 1)
- Actn2 (actinin alpha 2)
- Actn3 (actinin alpha 3)
- Actn4 (actinin alpha 4)
- Adra1a (adrenergic receptor, alpha 1a)
- Ahnak2 (AHNAK nucleoprotein 2)
- Akap4 (A kinase anchor protein 4)
- Ank1 (ankyrin 1, erythroid)
- Ank2 (ankyrin 2, brain)
- Ank3 (ankyrin 3, epithelial)
- Anxa5 (annexin A5)
- Asb2 (ankyrin repeat and SOCS box-containing 2)
- Atp2b4 (ATPase, Ca++ transporting, plasma membrane 4)
- Bag3 (BCL2-associated athanogene 3)
- Bmp10 (bone morphogenetic protein 10)
- Cab39 (calcium binding protein 39)
- Cacna1c (calcium channel, voltage-dependent, L type, alpha 1C subunit)
- Cacna1d (calcium channel, voltage-dependent, L type, alpha 1D subunit)
- Capn3 (calpain 3)
- Capzb (capping actin protein of muscle Z-line subunit beta)
- Casq2 (calsequestrin 2)
- Cav3 (caveolin 3)
- Cavin4 (caveolae associated 4)
- Csrp1 (cysteine and glycine-rich protein 1)
- Csrp2 (cysteine and glycine-rich protein 2)
- Csrp3 (cysteine and glycine-rich protein 3)
- Ctnnb1 (catenin beta 1)
- Des (desmin)
- Dmd (dystrophin, muscular dystrophy)
- Dnajb4 (DnaJ heat shock protein family (Hsp40) member B4)
- Dnajb6 (DnaJ heat shock protein family (Hsp40) member B6)
- Dst (dystonin)
- Fbp2 (fructose bisphosphatase 2)
- Fbxl22 (F-box and leucine-rich repeat protein 22)
- Fbxo22 (F-box protein 22)
- Fbxo32 (F-box protein 32)
- Fhl2 (four and a half LIM domains 2)
- Fhl3 (four and a half LIM domains 3)
- Fhod3 (formin homology 2 domain containing 3)
- Fkbp1a (FK506 binding protein 1a)
- Fkbp1b (FK506 binding protein 1b)
- Flna (filamin, alpha)
- Flnb (filamin, beta)
- Flnc (filamin C, gamma)
- Frg1 (FSHD region gene 1)
- Ggps1 (geranylgeranyl diphosphate synthase 1)
- Glrx3 (glutaredoxin 3)
- Grin2b (glutamate receptor, ionotropic, NMDA2B (epsilon 2))
- Grk3 (G protein-coupled receptor kinase 3)
- Hdac4 (histone deacetylase 4)
- Homer1 (homer scaffolding protein 1)
- Hrc (histidine rich calcium binding protein)
- Igfn1 (immunoglobulin-like and fibronectin type III domain containing 1)
- Itgb1bp2 (integrin beta 1 binding protein 2)
- Jph1 (junctophilin 1)
- Jph2 (junctophilin 2)
- Jup (junction plakoglobin)
- Kbtbd13 (kelch repeat and BTB (POZ) domain containing 13)
- Kcna5 (potassium voltage-gated channel, shaker-related subfamily, member 5)
- Kcne1 (potassium voltage-gated channel, Isk-related subfamily, member 1)
- Kcnn1 (potassium intermediate/small conductance calcium-activated channel, subfamily N, member 1)
- Kcnn2 (potassium intermediate/small conductance calcium-activated channel, subfamily N, member 2)
- Kcnn3 (potassium intermediate/small conductance calcium-activated channel, subfamily N, member 3)
- Krt19 (keratin 19)
- Krt8 (keratin 8)
- Ky (kyphoscoliosis peptidase)
- Ldb3 (LIM domain binding 3)
- Myh6 (myosin, heavy polypeptide 6, cardiac muscle, alpha)
- Myh7 (myosin, heavy polypeptide 7, cardiac muscle, beta)
- Myl12b (myosin, light chain 12B, regulatory)
- Myl9 (myosin, light polypeptide 9, regulatory)
- Myo18b (myosin XVIIIb)
- Myot (myotilin)
- Myoz1 (myozenin 1)
- Myoz2 (myozenin 2)
- Myoz3 (myozenin 3)
- Neb (nebulin)
- Nebl (nebulette)
- Nexn (nexilin)
- Nos1 (nitric oxide synthase 1, neuronal)
- Nos1ap (nitric oxide synthase 1 (neuronal) adaptor protein)
- Nrap (nebulin-related anchoring protein)
- Obscn (obscurin, cytoskeletal calmodulin and titin-interacting RhoGEF)
- Pak1 (p21 (RAC1) activated kinase 1)
- Palld (palladin, cytoskeletal associated protein)
- Parva (parvin, alpha)
- Parvb (parvin, beta)
- Pde4b (phosphodiesterase 4B, cAMP specific)
- Pdlim1 (PDZ and LIM domain 1 (elfin))
- Pdlim2 (PDZ and LIM domain 2)
- Pdlim3 (PDZ and LIM domain 3)
- Pdlim4 (PDZ and LIM domain 4)
- Pdlim5 (PDZ and LIM domain 5)
- Pdlim7 (PDZ and LIM domain 7)
- Pgm1 (phosphoglucomutase 1)
- Pgm5 (phosphoglucomutase 5)
- Plec (plectin)
- Ppp1r12a (protein phosphatase 1, regulatory subunit 12A)
- Ppp1r12b (protein phosphatase 1, regulatory subunit 12B)
- Ppp2r5a (protein phosphatase 2, regulatory subunit B', alpha)
- Ppp3ca (protein phosphatase 3, catalytic subunit, alpha isoform)
- Ppp3cb (protein phosphatase 3, catalytic subunit, beta isoform)
- Prkd1 (protein kinase D1)
- Psen2 (presenilin 2)
- Pygm (muscle glycogen phosphorylase)
- Rtl1 (retrotransposon Gaglike 1)
- Rtn2 (reticulon 2 (Z-band associated protein))
- Ryr2 (ryanodine receptor 2, cardiac)
- Ryr3 (ryanodine receptor 3)
- Scn1a (sodium channel, voltage-gated, type I, alpha)
- Scn3b (sodium channel, voltage-gated, type III, beta)
- Scn5a (sodium channel, voltage-gated, type V, alpha)
- Scn8a (sodium channel, voltage-gated, type VIII, alpha)
- Slc2a1 (solute carrier family 2 (facilitated glucose transporter), member 1)
- Slc4a1 (solute carrier family 4 (anion exchanger), member 1)
- Slc8a1 (solute carrier family 8 (sodium/calcium exchanger), member 1)
- Slmap (sarcolemma associated protein)
- Smn1 (survival motor neuron 1)
- Sorbs2 (sorbin and SH3 domain containing 2)
- Sphkap (SPHK1 interactor, AKAP domain containing)
- Sptan1 (spectrin alpha, non-erythrocytic 1)
- Sri (sorcin)
- Stk11 (serine/threonine kinase 11)
- Stub1 (STIP1 homology and U-Box containing protein 1)
- Sync (syncoilin)
- Syne2 (spectrin repeat containing, nuclear envelope 2)
- Synm (synemin, intermediate filament protein)
- Synpo (synaptopodin)
- Synpo2 (synaptopodin 2)
- Synpo2l (synaptopodin 2-like)
- Trim54 (tripartite motif-containing 54)
- Trim63 (tripartite motif-containing 63)
- Unc45b (unc-45 myosin chaperone B)
- Vcl (vinculin)
- Xirp2 (xin actin-binding repeat containing 2)
